# Brain cancer

Organism: Homo sapiens
Source: miEAA, MNDR precursor

microRNAs (523):
hsa-mir-376a-2 hsa-mir-297 hsa-mir-636 hsa-mir-1275 hsa-mir-143 hsa-let-7f-2 hsa-mir-616 hsa-mir-146b hsa-mir-378g hsa-mir-610 hsa-mir-1266 hsa-mir-630 hsa-mir-30e hsa-mir-153-2 hsa-mir-362 hsa-mir-506 hsa-mir-128-1 hsa-mir-369 hsa-mir-30c-1 hsa-mir-184 hsa-mir-202 hsa-mir-652 hsa-mir-302f hsa-mir-106b hsa-mir-215
hsa-mir-515-1 hsa-mir-10b hsa-mir-497 hsa-mir-550a-1 hsa-mir-548a-1 hsa-mir-155 hsa-mir-125b-1 hsa-mir-151a hsa-mir-28 hsa-let-7a-3 hsa-mir-642b hsa-mir-941-4 hsa-mir-519a-1 hsa-mir-329-2 hsa-mir-138-2 hsa-mir-523 hsa-mir-9-1 hsa-mir-98 hsa-let-7a-1 hsa-mir-1183 hsa-mir-539 hsa-mir-199b hsa-mir-320d-1 hsa-mir-16-1 hsa-mir-129-1
hsa-mir-766 hsa-mir-885 hsa-mir-711 hsa-mir-637 hsa-mir-378b hsa-mir-452 hsa-mir-99b hsa-mir-148b hsa-mir-27b hsa-mir-381 hsa-mir-181b-1 hsa-mir-571 hsa-mir-526b hsa-mir-33b hsa-mir-519a-2 hsa-mir-552 hsa-mir-548c hsa-mir-513a-2 hsa-mir-302a hsa-mir-1302-7 hsa-mir-103b-2 hsa-mir-501 hsa-mir-628 hsa-mir-612 hsa-mir-18b
hsa-mir-325 hsa-mir-216a hsa-mir-96 hsa-mir-520g hsa-mir-520h hsa-mir-222 hsa-mir-450a-1 hsa-mir-527 hsa-mir-302e hsa-mir-1302-4 hsa-mir-494 hsa-mir-15a hsa-mir-933 hsa-mir-429 hsa-mir-1302-1 hsa-mir-191 hsa-mir-591 hsa-mir-513a-1 hsa-mir-371a hsa-mir-7-1 hsa-mir-449a hsa-mir-2861 hsa-mir-521-1 hsa-mir-516a-2 hsa-mir-138-1
hsa-mir-522 hsa-mir-367 hsa-mir-208b hsa-mir-210 hsa-mir-147a hsa-mir-2355 hsa-let-7b hsa-mir-1323 hsa-mir-483 hsa-mir-133a-1 hsa-mir-185 hsa-mir-365a hsa-mir-19b-1 hsa-mir-135b hsa-mir-376a-1 hsa-mir-24-2 hsa-mir-130a hsa-mir-502 hsa-mir-650 hsa-mir-193b hsa-mir-516a-1 hsa-mir-365b hsa-mir-154 hsa-mir-624 hsa-mir-141
hsa-mir-1273c hsa-mir-377 hsa-mir-614 hsa-mir-584 hsa-mir-328 hsa-mir-449c hsa-mir-557 hsa-mir-182 hsa-mir-27a hsa-mir-520d hsa-mir-129-2 hsa-mir-301b hsa-mir-1302-6 hsa-mir-518c hsa-mir-142 hsa-mir-411 hsa-mir-758 hsa-mir-550a-2 hsa-mir-1285-2 hsa-mir-3148 hsa-mir-425 hsa-mir-509-2 hsa-mir-103a-1 hsa-mir-518e hsa-mir-489
hsa-mir-329-1 hsa-mir-135a-1 hsa-mir-424 hsa-mir-101-2 hsa-mir-205 hsa-let-7f-1 hsa-mir-217 hsa-mir-491 hsa-mir-3151 hsa-mir-10a hsa-mir-342 hsa-mir-504 hsa-mir-124-2 hsa-mir-642a hsa-mir-300 hsa-mir-1-1 hsa-mir-1296 hsa-mir-30b hsa-mir-25 hsa-mir-127 hsa-mir-767 hsa-mir-128-2 hsa-mir-658 hsa-mir-193a hsa-mir-595
hsa-mir-548d-2 hsa-mir-520c hsa-mir-100 hsa-let-7e hsa-mir-384 hsa-mir-181a-2 hsa-mir-181d hsa-mir-433 hsa-mir-298 hsa-mir-1258 hsa-mir-942 hsa-mir-32 hsa-mir-370 hsa-mir-513c hsa-mir-3163 hsa-mir-320b-1 hsa-mir-149 hsa-mir-542 hsa-mir-372 hsa-mir-575 hsa-mir-622 hsa-mir-544b hsa-let-7i hsa-mir-938 hsa-mir-146a
hsa-mir-518b hsa-mir-374b hsa-mir-218-2 hsa-mir-34b hsa-mir-1249 hsa-mir-510 hsa-mir-577 hsa-mir-487b hsa-mir-1179 hsa-mir-208a hsa-mir-151b hsa-mir-509-3 hsa-mir-550b-2 hsa-mir-520e hsa-mir-194-1 hsa-mir-378e hsa-mir-206 hsa-mir-517a hsa-mir-211 hsa-mir-668 hsa-mir-320b-2 hsa-mir-570 hsa-mir-1224 hsa-mir-569 hsa-mir-646
hsa-mir-590 hsa-mir-187 hsa-mir-1293 hsa-mir-1302-2 hsa-mir-661 hsa-mir-503 hsa-mir-31 hsa-mir-26a-1 hsa-mir-516b-1 hsa-mir-500a hsa-mir-375 hsa-mir-514a-2 hsa-mir-153-1 hsa-mir-564 hsa-mir-410 hsa-mir-363 hsa-mir-29b-2 hsa-mir-1260a hsa-mir-214 hsa-mir-572 hsa-mir-93 hsa-mir-512-1 hsa-mir-1915 hsa-mir-196a-2 hsa-mir-19b-2
hsa-mir-378h hsa-mir-15b hsa-mir-602 hsa-mir-4257 hsa-mir-514a-3 hsa-mir-451a hsa-mir-190b hsa-mir-3179-2 hsa-mir-1827 hsa-mir-1322 hsa-mir-18a hsa-mir-320a hsa-mir-659 hsa-mir-598 hsa-mir-136 hsa-mir-21 hsa-mir-1-2 hsa-mir-223 hsa-mir-196b hsa-mir-105-1 hsa-mir-592 hsa-mir-22 hsa-mir-492 hsa-mir-515-2 hsa-mir-450b
hsa-mir-567 hsa-mir-4306 hsa-mir-421 hsa-mir-323a hsa-mir-519d hsa-mir-2110 hsa-mir-337 hsa-mir-99a hsa-mir-30d hsa-mir-663b hsa-mir-3186 hsa-mir-299 hsa-mir-1233-2 hsa-mir-122 hsa-mir-30a hsa-mir-23b hsa-mir-200a hsa-mir-484 hsa-mir-516b-2 hsa-mir-517c hsa-mir-941-3 hsa-mir-9-2 hsa-mir-103b-1 hsa-mir-181b-2 hsa-mir-487a
hsa-mir-126 hsa-mir-330 hsa-mir-508 hsa-mir-548d-1 hsa-mir-107 hsa-mir-605 hsa-mir-125b-2 hsa-mir-1303 hsa-mir-34a hsa-mir-101-1 hsa-mir-378c hsa-mir-124-1 hsa-mir-548b hsa-mir-617 hsa-mir-378i hsa-mir-221 hsa-mir-150 hsa-mir-147b hsa-mir-1301 hsa-mir-450a-2 hsa-mir-1256 hsa-mir-1207 hsa-mir-521-2 hsa-mir-718 hsa-mir-3130-2
hsa-mir-144 hsa-mir-3179-3 hsa-mir-373 hsa-mir-1471 hsa-mir-3130-1 hsa-mir-145 hsa-mir-188 hsa-mir-130b hsa-mir-409 hsa-mir-338 hsa-mir-1228 hsa-mir-485 hsa-mir-550a-3 hsa-mir-183 hsa-mir-422a hsa-mir-744 hsa-mir-608 hsa-mir-23a hsa-mir-513b hsa-mir-1245a hsa-mir-633 hsa-mir-499b hsa-mir-548a-2 hsa-mir-132 hsa-mir-874
hsa-mir-216b hsa-mir-632 hsa-mir-152 hsa-let-7d hsa-mir-103a-2 hsa-mir-525 hsa-mir-1302-8 hsa-mir-29a hsa-mir-655 hsa-mir-498 hsa-mir-135a-2 hsa-mir-302b hsa-mir-374a hsa-mir-1302-3 hsa-mir-432 hsa-mir-514a-1 hsa-mir-339 hsa-mir-454 hsa-let-7c hsa-mir-194-2 hsa-mir-448 hsa-mir-507 hsa-mir-7-2 hsa-mir-382 hsa-mir-520f
hsa-mir-512-2 hsa-mir-765 hsa-mir-1246 hsa-mir-1909 hsa-mir-19a hsa-mir-509-1 hsa-mir-324 hsa-mir-24-1 hsa-mir-944 hsa-mir-1227 hsa-mir-873 hsa-mir-16-2 hsa-mir-1469 hsa-mir-340 hsa-mir-320c-2 hsa-mir-3940 hsa-mir-1305 hsa-mir-1245b hsa-mir-488 hsa-mir-186 hsa-mir-519b hsa-mir-335 hsa-mir-625 hsa-mir-378d-2 hsa-mir-204
hsa-mir-493 hsa-mir-518a-2 hsa-mir-657 hsa-mir-423 hsa-mir-1285-1 hsa-mir-29b-1 hsa-mir-378d-1 hsa-mir-196a-1 hsa-mir-92a-1 hsa-let-7a-2 hsa-mir-526a-1 hsa-mir-621 hsa-mir-760 hsa-mir-596 hsa-mir-3179-1 hsa-mir-599 hsa-mir-526a-2 hsa-mir-148a hsa-mir-1299 hsa-mir-181c hsa-mir-1229 hsa-mir-345 hsa-mir-361 hsa-mir-561 hsa-mir-302d
hsa-mir-134 hsa-let-7g hsa-mir-1286 hsa-mir-320d-2 hsa-mir-495 hsa-mir-603 hsa-mir-1202 hsa-mir-20a hsa-mir-532 hsa-mir-133a-2 hsa-mir-647 hsa-mir-301a hsa-mir-140 hsa-mir-524 hsa-mir-331 hsa-mir-675 hsa-mir-449b hsa-mir-9-3 hsa-mir-648 hsa-mir-218-1 hsa-mir-326 hsa-mir-519e hsa-mir-601 hsa-mir-574 hsa-mir-139
hsa-mir-550b-1 hsa-mir-320e hsa-mir-181a-1 hsa-mir-551a hsa-mir-1234 hsa-mir-660 hsa-mir-922 hsa-mir-615 hsa-mir-1181 hsa-mir-379 hsa-mir-34c hsa-mir-376c hsa-mir-519c hsa-mir-1231 hsa-mir-671 hsa-mir-105-2 hsa-mir-95 hsa-mir-1233-1 hsa-mir-200b hsa-mir-1297 hsa-mir-520b hsa-mir-212 hsa-mir-383 hsa-mir-1271 hsa-mir-200c
hsa-mir-323b hsa-mir-197 hsa-mir-505 hsa-mir-20b hsa-mir-629 hsa-mir-199a-2 hsa-mir-320c-1 hsa-mir-1290 hsa-mir-3196 hsa-mir-593 hsa-mir-190a hsa-mir-548a-3 hsa-mir-500b hsa-mir-941-1 hsa-mir-92a-2 hsa-mir-195 hsa-mir-431 hsa-mir-518a-1 hsa-mir-7-3 hsa-mir-224 hsa-mir-583 hsa-mir-490 hsa-mir-346 hsa-mir-192 hsa-mir-451b
hsa-mir-455 hsa-mir-26b hsa-mir-199a-1 hsa-mir-125a hsa-mir-520a hsa-mir-376b hsa-mir-26a-2 hsa-mir-378f hsa-mir-663a hsa-mir-499a hsa-mir-33a hsa-mir-124-3 hsa-mir-378a hsa-mir-1302-5 hsa-mir-302c hsa-mir-708 hsa-mir-544a hsa-mir-106a hsa-mir-29c hsa-mir-640 hsa-mir-518f hsa-mir-17 hsa-mir-30c-2
